# guanosine-3',5'-bis(diphosphate) 3'-diphosphatase activity

Organism: Sus scrofa
Source: Gene Ontology annotations
Aspect: molecular function
Evidence codes: IBA biological aspect of ancestor; IEA electronic annotation

Catalysis of the reaction: guanosine 3',5'-bis(diphosphate) + H2O = diphosphate + GDP + H+.

Genes annotated directly (1):
- HDDC3 (HD domain containing 3): enables, IEA; IBA

Identifier: GO:0008893
Synonyms: guanosine-3',5'-bis(diphosphate) 3'-diphosphohydrolase activity; guanosine-3',5'-bis(diphosphate) 3'-pyrophosphohydrolase activity
Parent terms: is a diphosphoric monoester hydrolase activity
